GO term: diadenylate cyclase activity
Species: Bos taurus
Database: Gene Ontology annotations
Description: Catalysis of the reaction: 2 ATP = 3',3'-c-di-AMP + 2 diphosphate.
Identifier: GO:0106408
Synonyms: cyclic-di-AMP synthase
Parent terms: is a nucleotidyltransferase activity
Aspect: molecular function
Evidence codes: IEA electronic annotation; ISS sequence or structural similarity

Genes annotated directly (1):
- ADCY7 (adenylate cyclase 7): enables, IEA; ISS
